Organism: Mus musculus
Source: Alliance of Genome Resources curated wild-type expression
Aspect: anatomical structure

Genes expressed here (3):
- Gpx7 (glutathione peroxidase 7): (TS23, RNA in situ) PMID:21267068
- Nrg1 (neuregulin 1): (TS26, RNA in situ) PMID:9342050
- Vtn (vitronectin): (TS23, RNA in situ) PMID:7544171

Structure: midbrain pia mater
Identifier: EMAPA:17794
Parent terms: is a brain pia mater; part of midbrain meninges
